Cell type: myocyte of middle internodal tract, heart
Species: Homo sapiens
Database: Human Reference Atlas ASCT+B tables
Located in: middle internodal tract of the right atrium
Organ: heart

Gene markers (3):
MYL7, MYL4, NPPA
